# MPT_ABNORMAL_TUMOR_CELL_PROLIFERATION

Organism: Mus musculus
Source: MSigDB 2026.2.Mm, tumour phenotype ontology

anomaly in the ability of a tumor or neoplasm cell population to undergo expansion by cell division

Members (7):
- Cygb (cytoglobin)
- Ar (androgen receptor)
- Arl6ip5 (ADP-ribosylation factor-like 6 interacting protein 5)
- Apc (APC, WNT signaling pathway regulator)
- Cav2 (caveolin 2)
- Itgb3bp (integrin beta 3 binding protein (beta3-endonexin))
- Bccip (BRCA2 and CDKN1A interacting protein)

Exact source: MP:0014752
